Disease: congenital amegakaryocytic thrombocytopenia
Species: Danio rerio
Database: Alliance of Genome Resources disease annotations
Description: A thrombocytopenia that is characterized by a severe reduction in megakaryocyte and platelet numbers.
Identifier: DOID:0090118
Synonyms: CAMT; congenital amegakaryocytic thrombocytopenic purpura
Parent terms: is a autosomal recessive disease; is a physical disorder; is a thrombocytopenia
Child terms with annotated genes: congenital amegakaryocytic thrombocytopenia 2 (1); congenital amegakaryocytic thrombocytopenia 1 (1)
Evidence codes: IEA electronic annotation; TAS traceable author statement

Associated genes (1):
- mpl (MPL proto-oncogene, thrombopoietin receptor): implicated, TAS (sm10) PMID:27811851 | implicated via orthology, IEA based on Mpl (Mmu)

Further genes annotated to more specific terms (1):
- thpo (thrombopoietin)
